# DETROIT562

Organism: Homo sapiens
Source: Harmonizome dataset COSMIC Cell Line Gene CNV Profiles
Set type: cell line
Association: gene-cell line associations by copy number variation of gene across cell lines
Measurement: copy number variation by microarray

High copy number (51):
QSER1 PRRG4 DEPDC7 CAPRIN1 TCP11L1 KIAA1549L CSTF3 C11orf91 CSTF3-DT LINC00294 CD59 FBXO3 LMO2 EHF CAT NAT10 HIPK3 TRIM44 PAMR1 FJX1 PDHX MIR1343 SLC1A2 APIP CD44
ELF5 ABTB2 ARHGAP42 CNTN5 MIR3920 TRPC6 LOC101054525 PGR MMP1 ANGPTL5 MMP10 WTAPP1 MMP13 MMP12 DCUN1D5 MMP27 MMP8 MMP3 CEP126 YAP1 BIRC3 BIRC2 MMP7 MMP20 CFAP300
TMEM123

Low copy number (2):
THSD7B, FAM86DP
